Organism: Mus musculus
Source: MSigDB 2026.2.Mm, Mammalian Phenotype Ontology

Members (923):
Cadm1, Stk11, Vangl2, Papolb, Ccdc63, Dnai7, Nxph1, Spa17, Rfx8, Insl5, Dmrt1, Cldn11, Hsf2bp, Styxl1, Fbxo24, Atp2b4, Tsga10, Hoxa13, Fam91a1, Guf1, Gorasp2, Tbc1d8, Pramel12, Tnp1, Qki,
Tmem217, Ct55, Rplp1, Kcnn2, Slc25a42, Xpo4, Stx2, Tex46, Prm2, Dnai3, Ccdc180, Atp10a, Bcl2l2, Stoml2, Pcm1, Ccdc191, Tmem209, Rbm5, Bud31, Trim36, Bbof1, Emc10, Lrrc56, Evx2, Golga3,
Bag5, Sun3, Foxp3, Mdc1, Hbs1l, Adamtsl2, Dynlrb2, Ccnb1ip1, Pms2, Etv4, Dnaaf5, Tex38, Cacnb4, Helq, Spdya, Exo1, Patz1, Eif2s3y, Six5, H3f4, Ttll9, Fzd4, Trappc2l, Hoxd11, Nr0b1,
Dnah8, Tdrd5, Ak9, Glra1, Btbd18, Adamts2, Adrm1, Kif18a, Plcd4, Smpd4, Adamts15, Gtsf1, Pou2af3, Scube1, Cstf2t, B4galnt1, Rad51c, Bcorl1, Hipk4, Ptger2, Poc1a, Atm, Kiss1r, Gnrhr, Gas2l2,
Ttc21a, Fam50b, Dnah2, Kash5, Fanci, Bard1, Nr5a1, Dazap1, Wsb2, Ddx25, Spag17, Catip, Mcmdc2, Hmga1, Zbtb16, Septin12, Morc1, Brca1, Prkra, Abhd10, Dync1li2, Agtpbp1, Lnpk, Fmn1, Cfap206,
Fancc, Sms, Zcwpw1, Mei1, Prkcq, Ssh2, Trim37, Fbxo43, P2rx1, Spmap2, Ybx2, Pithd1, Dynlt2b, Adcy10, Ppp2r1b, Jund, Rnf8, Pdcl2, Fam149b, Sanbr, Dpcd, Catsper4, Cep78, Rnf212, Dmd,
Sox14, Fgfr3, Notch3, Pgap1, Taldo1, Dnai4, Zpbp, Jam3, Map3k4, Kmt2e, Bax, Hormad2, Fus, Iqub, Fbxo7, Ret, Sycp3, Wfdc15a, Lgr4, Tdrd6, Mkks, Prdm9, Lpin1, Piwil2, Upf3a,
Hsp90aa1, Katnal1, Ccdc159, Smcp, Insl3, Atp13a3, Prlr, Piwil1, Bicral, Tmem95, Jkamp, Eno4, Fam227b, Kpna6, Gatm, Cks2, Trim41, Cdkn2a, Prss59, Ccdc146, Lrig3, Epb41l2, Cops7a, Spag16, Slc12a2,
Cfap43, Sptbn4, Dmc1, Iqcn, Hspa4, Kpna2, Prss50, Slc4a2, Chd5, Meikin, Mad2l2, Spag6l, Ptch1, Henmt1, Septin10, Armc3, Garin3, Pmfbp1, Lsr, Ccdc183, Trim42, M1ap, Clpp, Ccdc62, Tdrkh,
Golga2, Sox30, Eif4h, Tbpl1, Npc1, Ptpn14, Hddc3, Bbox1, Aimp1, Osbp2, Ccin, Pld6, Gsk3a, Cfap52, Fbxo47, Cib4, Rbmxl2, Eya4, Adam1a, Hfm1, Trp73, Pi4k2a, Ccdc28a, 4930590J08Rik, Cep250,
Tmem203, Llcfc1, Ssmem1, Spag4, Atxn7, Tent5d, Lepr, Lrp8, Fancl, Rpl10l, Crtc1, Gusb, Fsip2, S1pr3, Adra1b, Tex14, Foxo4, Dnali1, Sox8, Mir9-3, AU040320, Cfap119, Hjv, Pacrg, Psma8,
Ing2, Lkaaear1, Cdk4, Tg, Fam209, Zfp296, Cfap61, Ivl, Tyrp1, Catsper3, Drc1, Sh3pxd2b, Gpx4, Abhd16a, Tnrc6b, Scaper, Hspa2, Vsx2, Lmx1a, Tnp2, Cfap58, Csnk2a2, Rarg, Cfap157, Dpy19l1,
Pmis2, Tmc7, Cep126, Gykl1, Defb20, Hsd17b14, Parp6, Styx, Mapk8ip2, Gnl1, Garin1b, Lfng, Tyr, En1, Gk2, Pla2g2c, Tmem81, Dcun1d1, Tafazzin, Cdc34, Rhobtb2, Prdm14, Fkbp6, Faf1, Dnah1,
Inpp5b, Ppp4r1, Hoxa11, Tshr, Enkur, Boll, Il2rb, Arhgdia, Etv5, Brwd1, Agps, Grid2, Sox3, Tdrd12, Tsc22d3, Map2, Kif9, Stam, Baz1a, Parp11, Ly6k, Elovl2, Ccdc181, Arid1b, Gga1,
Rara, Nup210l, Zglp1, Arhgef15, Vdr, Wdr62, Tlr6, Cfap70, Sccpdh, Mlh1, Cep41, Scmh1, Tsks, Lmna, Gt(ROSA)26Sor, Large1, Rxrb, Gmnc, Gopc, Prop1, Rimbp3, Trip13, Pax8, Tesmin, Ube2j1,
Esr2, Bbs1, Topaz1, Ogdhl, Slc9a3, Pdilt, Pgk2, Esr1, Septin4, Dnah17, Il18rap, Vgf, Vdac3, Xdh, Dnmt3l, Zmym3, Redic1, Dnah10, Ldhc, Smap2, Brd7, Clcn2, Celsr1, Myo7a, Amhr2,
Fam170a, Ccdc34, Agpat3, Usp42, Sypl1, Iqcc, Paip1, Cds1, Ccna1, Rec114, Hormad1, Scml2, Adam3, Nsun2, CK137956, Catsper2, Tsga8, Zfp148, Bsg, D1Pas1, Zc3hc1, Cep68, Hook1, Pfdn5, Wnt7a,
Akap3, Il3, Adgb, Nell2, Tmem232, Spaca1, Gm38999, Fancb, Frey1, Nkapl, Ttll1, Fancm, Lipe, Lrrc71, Rad21l, Atp6ap2, Runx1t1, Brca2, Cpe, Ndc1, 4930447C04Rik, Camk4, Samd4, Tex12, Catsper1,
Tssk2, Tpgs1, Rad50, Cfap54, Nutm1, Kit, Ccdc42, Igsf11, Cfap53, Dhh, Gnpat, Tle4, Nfia, Hsd17b4, Ubr2, Mns1, Izumo1, Poc1b, L1cam, Pspc1, Lypd4, Ptdss2, Kdm3a, Nicol1, Prnp,
Mfsd14a, Spem1, Prr19, Tysnd1, Ubb, Cby3, Gnrh1, Tmem249, Syce2, Dlec1, Spata20, Fkbp4, Hip1, Bbip1, Ggt1, Kcnu1, Tmem60, Reln, Gamt, C2cd6, Ccdc38, Adam5, Ocln, Acrbp, Rabl2,
Ak7, Zfp384, Ggnbp1, Lrguk, Mpz, Derl2, Rorb, Nphp1, Dynlt2a1, Mlh3, Irgc, Spem2, Ift70a1, Syce1, Spatc1l, Drc7, Ybx3, Syce3, Zscan21, Armc12, Wdr11, Taf4b, Ccdc136, Mlx, Katnal2,
Dnaaf6rt, Dnah3, Galntl5, Bend2, Tulp2, Msh5, Tssk3, Cimap3, Hmga2, Rsph1, Stk36, Xkr8, Ppp3r2, Odad2, Sirt1, Mapk6, Mcm8, Cep128, Tdrd7, Lca5l, Grm1, H2al2a, Mycbpap, Ccnyl1, Siah1a,
Mettl5, Galnt3, Gtf2a1, Cga, Spata6, Ube2g1, Ip6k1, Adad2, Cep131, Ppp3cc, Kitl, Fsip1, Actl7b, Atp1a4, Atp7a, Ezh1, Spef2, H3f3b, Rnf41, Calr3, Odf1, Cfap69, Ebf2, Slc35g3, Cdo1,
Ehd1, Vps13b, Slc19a2, Tex19.1, Dync1h1, Cabcoco1, Kctd19, Spink2, Ythdc2, Agpat1, Nectin3, Elk1, Zfp541, Tubb4b, Prnd, Spaca6, Nanos3, Bbs7, Stk33, Mcidas, Rnf17, Cfap47, Cdk16, Cnpy4, Ddx4,
Armc2, Cntd1, Kcng4, Dnmt3c, Hoxa10, Qrich2, Jade1, Camsap3, Serpina5, Tcte1, Pgm3, Creld2, Arl2bp, Morn2, Plcb2, Usp14, Rsph6a, Dusp7, Orai1, Abcg8, Ewsr1, Celf1, Egr1, Mov10l1, Tdrd1,
Fbxo22, Dnd1, Nexmif, Hoxd13, Nxf2, Riok3, Efnb2, Hsf5, Sp4, Cdk5rap2, H1f7, Herc1, Far1, Ubl7, Teddm1a, Man2a2, Cby1, Resf1, Naa11, Dgka, Cep63, Catsperz, Cfap65, Mlxipl, Utp14b,
Cbfa2t2, Acox1, Prss37, Klhl10, Usp19, Cib1, Cbx3, Phf7, Gpat2, Sun5, Lrrc46, Catsperd, Mybl1, Ggnbp2, Npepps, Iqch, Ccdc178, Ranbp1, Adad1, Paip2, Clgn, Inha, Immp2l, Bmi1, Nek1,
Sun1, Lmtk2, Gja1, H2bl1, Hoatz, Sgms1, Mael, Aff4, Ccer1, Akap4, Bbs2, Tpgs2, Cnbd2, Ccdc40, Oaz3, Cfap44, Fndc3a, Gh, Mab21l1, Mmel1, Ap3d1, Safb, Dpy19l2, Slc9a8, Spata22,
Tex15, Atf4, Agfg1, Dzip1, Ccne2, Bbs4, Chdh, Rfx2, Brdt, Tpst2, Ptp4a2, Plekha1, Fads2, Tex101, Ift74, Actl7a, Tcfl5, Tent5c, Capza3, Ube2j2, Lep, Plcb1, Pramel13, Hectd3, Sgo2a,
Vrk1, Tdrd9, Mgat2, Sgpl1, Mkrn2, Cfap45, Cep295, Tbc1d20, Tmprss12, Sohlh2, Bmp8b, Egr4, Xrcc5, Mitf, Dcst2, Fndc9, Asz1, Pth2, Pomgnt1, Ros1, Bcl2l1, Brme1, Cep290, Ankrd31, Lhx9,
Plin2, Cep19, Prss55, Lbr, Hspbp1, Rec8, Mettl13, Ccdc188, Ccnt2, Herc2, Ddx19b, Nutm2, Tbc1d21, Ovch2, Slc9a1, Nanos2, Kcnj6, Spast, Hsfy2, Ube2b, 1700102P08Rik, Terb2, Slc30a7, Chsy3, Dcaf17,
Spata16, Map7, Vps13a, Usp1, Prkaca, Dhcr24, Hsdl2, Slc26a8, Katnb1, Odf2, Idh3b, Odf4, Gapdhs, Cep70, Tbccd1, Cdc14a, Pank2, Cdk2, Agbl5, Nhlh2, Dab1, Kif6, Khdrbs1, Wwc2, Cplx1,
Pgap6, Tial1, Cfap57, Sdccag8, Setx, Rnf216, Elapor1, Pafah1b1, Aktip, Neurl1a, Zswim7, Clcn1, Cox7b2, Tasp1, Ift56, Swsap1, Ppp1cc, Iqcg, 1700028K03Rik, Dazl, Trappc9, Smc1b, Axdnd1, Lhb, Bzw1,
Gas2l1, Maz, Rad23b, Marf1, Foxi1, Mcph1, Tex50, Terb1, Rimklb, Ccdc87, Reep6, Tekt2, Sycp1, Thumpd1, Sohlh1, Meioc, Morc2b, Arl6, Slc9c1, Ncoa5, Gcgr, Dmrtc2, Abcg5, Wt1, Unc5c,
Crem, Tarbp2, Spo11, Nos1, Mroh9, Ppargc1a, Sbf1, Msh4, Cntrob, Mecp2, Snai2, Stap1, Cul4a, Bub1b, Insl6, Bscl2, Kbtbd2, Cntln, Cetn1, Rxfp2, Dcst1, Spidr, Slc25a31, Cnot7, Nectin2,
Cfap91, Nphp4, Pomk, Pnldc1, Arrdc5, Marchf6, Meiob, Lrrcc1, Primpol, Pick1, Zdhhc19, Akap9, Spocd1, Sycp2, Cacng2, Zfp628, Enpp1, Tmem225, Stag3, Cyrib, Lrrc23, Efna5, Atf7ip2, Tmf1, Pafah1b2,
Gdf7, Meig1, Entpd5, Pla2g6, L2hgdh, Ranbp9, Cyp19a1, Tshb, Pfn4, Apaf1, Sirt6, Oca2, Ubn2, Gal3st1, Lhcgr, Hydin, Tmc5, Mmrn1, Dnhd1, Ccdc157, Tssk6, Adipor2, Ppm1d

Set: MP_MALE_INFERTILITY
physiological inability of a male organism to produce live offspring
Exact source: MP:0001925
